Organism: Mus musculus
Source: Alliance of Genome Resources disease annotations
Evidence codes: IEA electronic annotation; TAS traceable author statement

Associated genes (5):
- Cd163 (CD163 antigen): marker via orthology, IEA based on CD163 (Hsa)
- Elp1 (elongator complex protein 1): implicated, TAS (Elp1<Gt(BGB184)Byg>) PMID:19015235
- Il18 (interleukin 18): marker via orthology, IEA based on IL18 (Hsa)
- Rab27a (RAB27A, member RAS oncogene family): implicated, TAS (Rab27a<ash>) PMID:23160464
- Rc3h1 (RING CCCH (C3H) domains 1): implicated via orthology, IEA based on RC3H1 (Hsa)

Further genes annotated to more specific terms (8):
Mlph Myo5a Myo5b Myo5c Prf1 Stx11 Stxbp2 Unc13d

Disease: hemophagocytic lymphohistiocytosis
A lymphatic system disease that is characterized by an expansion of the monocyte-macrophage population and intense hemophagocytosis. It can occur de novo, but more often occurs in the setting of another disorder, usually an infection or a malignancy. A clinical picture of fever, hepatosplenomegaly, lymphadenopathy and peripheral pancytopenia. The morphologic hallmark of this syndrome is the phagocytosis of hematopoietic elements by morphologically normal macrophages.
Identifier: DOID:0050120
Synonyms: haemophagocytic syndrome; hemophagocytic lymphohistiocytoses; hemophagocytic syndrome; hemophagocytic syndromes; HPLH; HPS
Parent terms: is a non-Langerhans-cell histiocytosis
Child terms with annotated genes: Griscelli syndrome (5); Familial Hemophagocytic Lymphohistiocytoses (4)
